# Smith-Lemli-Opitz syndrome

Organism: Caenorhabditis elegans
Source: Alliance of Genome Resources disease annotations
Evidence codes: IEA electronic annotation

An autosomal recessive disorder of CHOLESTEROL metabolism. It is caused by a deficiency of 7-dehydrocholesterol reductase, the enzyme that converts 7-dehydrocholesterol to cholesterol, leading to an abnormally low plasma cholesterol. This syndrome is characterized by multiple CONGENITAL ABNORMALITIES, growth deficiency, and INTELLECTUAL DISABILITY.

Associated genes (2):
- dhcr-7 (7-dehydrocholesterol reductase): implicated via orthology, IEA based on DHCR7 (Hsa), Dhcr7 (Mmu), dhcr7 (Dre)
- vab-3 (Paired box protein 6 homolog): marker via orthology, IEA based on Pax6 (Rno)

Identifier: DOID:14692
Synonyms: 7-Dehydrocholesterol Reductase Deficiency; DHCR7-RELATED CONDITION; Hyperotosis Corticalis Generalisata Familiaris; Lethal Acrodysgenital Syndrome; Polydactyly, Sex Reversal, Renal Hypoplasia, And Unilobar Lung; RSH SLO Syndrome
Parent terms: is a steroid inherited metabolic disorder; is a syndrome; is a lipid metabolism disorder; is a Dyslipidemias; is a Multiple Abnormalities
